Organism: Homo sapiens
Source: Harmonizome dataset GeneSigDB Published Gene Signatures
Set type: PubMedID
Association: gene-PubMedID associations by PubMedID of publication reporting gene signature
Measurement: association by data aggregation

Genes (21):
AP3M2, ASH2L, BAG4, BRF2, DDHD2, EIF4EBP1, ERLIN2, FGFR1, HOOK3, LETM2, LSM1, NSD3, PLPBP, PLPP5, POLB, RAB11FIP1, TACC1, TCIM, TM2D2, VDAC3, ZNF703

Set: 20940404-Table1
Study: PMID:20940404
Link: http://genesigdb.org/genesigdb/signaturedetail.jsp?signatureId=20940404-Table1
